Organism: Saccharomyces cerevisiae S288C
Source: Gene Ontology annotations
Aspect: biological process
Evidence codes: IBA biological aspect of ancestor; IDA direct assay; IEA electronic annotation

Genes annotated directly (4):
- PHO85 (cyclin-dependent serine/threonine-protein kinase PHO85): involved in, IDA PMID:29146254; IBA
- RTT107 (Rtt107p): involved in, IEA
- GSP1 (Ran GTPase GSP1): involved in, IDA PMID:29146254
- DBF4 (protein serine/threonine kinase activating protein DBF4): involved in, IBA

Further genes annotated to more specific terms (179):
ALK1, ALK2, AMA1, AMN1, APC11, APC5, ARP1, ASA1, ASF1, BEM2, BFA1, BIM1, BIR1, BMH1, BMH2, BRE1, BUB1, BUB2, BUB3, BUD14, BUD2, CAK1, CCR4, CDC14, CDC15,
CDC16, CDC20, CDC23, CDC24, CDC25, CDC28, CDC34, CDC42, CDC53, CDC55, CDC7, CDH1, CEP3, CHK1, CHL1, CHL4, CKS1, CLA4, CLB1, CLB2, CLB5, CLB6, CLN1, CLN2, CLN3,
CMR1, CSM3, CTF19, CTF3, CYS4, DBF2, DBF20, DCR2, DDC1, DIA2, DMA1, DMA2, DNA2, DOT1, DPB11, DSF2, DSL1, DUN1, ELG1, ESC2, ESP1, EXO1, FAR11, FIN1, FMP45,
FPR3, GAC1, GCN2, GIC1, GIC2, GID8, GIN4, GLC7, HOG1, HOP1, HRT1, HSL1, HUG1, IBD2, IGO1, IGO2, IPL1, ISC1, KAR9, KCC4, KEL1, KEL2, KIN4, KRE28, LCD1,
LTE1, MAD1, MAD2, MAD3, MCK1, MEC1, MEC3, MEK1, MIH1, MMS4, MND2, MOB1, MPS1, MRC1, MRE11, MSA1, MUS81, NBL1, NET1, NUD1, NUR1, PCH2, PDS1, PIN4, POL2,
PPH3, PSY2, PSY4, PTC2, PTC3, RAD17, RAD24, RAD53, RAD6, RAD9, RED1, RFC2, RFC3, RFC4, RFC5, RIE1, RIM15, RIO1, RTS1, SDA1, SDS23, SDS24, SGO1, SGS1, SKP1,
SLD2, SLD3, SLI15, SLK19, SLX1, SLX4, SPC105, SPC72, SPO12, STE20, SWE1, SWM1, TEL1, TEL2, TEM1, TOF1, TPD3, TSA1, TTI1, TTI2, UBC11, ULP2, WHI3, WHI5, XRN1,
YPI1, YPR015C, ZDS1, ZDS2

GO term: regulation of cell cycle phase transition
Any process that modulates the frequency, rate or extent of cell cycle phase transition.
Identifier: GO:1901987
Synonyms: cell cycle control; regulation of cell cycle transition
Parent terms: is a regulation of cell cycle process
Regulates: regulates cell cycle phase transition
Child terms with annotated genes: regulation of cell cycle checkpoint (28); negative regulation of cell cycle phase transition (112); positive regulation of cell cycle phase transition (45); regulation of mitotic cell cycle phase transition (123); regulation of meiotic cell cycle phase transition (5); regulation of metaphase/anaphase transition of cell cycle (39); regulation of cell cycle G2/M phase transition (22); regulation of cell cycle G1/S phase transition (26)
